Pyrimidine catabolism
Homo sapiens, Harmonizome dataset Reactome Pathways 2024

Link: https://reactome.org/PathwayBrowser/#/R-HSA-73621
Set type: pathway
Association: protein-pathway associations from curated pathways
Measurement: association by literature curation

Genes (12):
UPP1 NT5C NT5C1A UPB1 NT5M NT5E AGXT2 DPYS DPYD POMP UPP2 TYMP
